stress-activated MAPK cascade (GO:0051403)
Mus musculus, miEAA, GO Annotations indirect mature

microRNAs (81):
mmu-miR-466k, mmu-miR-143-3p, mmu-miR-466n-5p, mmu-miR-338-5p, mmu-miR-466a-3p, mmu-miR-3082-5p, mmu-miR-3572-3p, mmu-miR-362-3p, mmu-miR-124-3p, mmu-miR-34b-5p, mmu-miR-139-5p, mmu-miR-216b-5p, mmu-miR-136-5p, mmu-miR-466m-5p, mmu-miR-466f, mmu-miR-425-5p, mmu-miR-125b-5p, mmu-miR-150-5p, mmu-miR-326-3p, mmu-miR-466l-5p, mmu-miR-466b-3p, mmu-miR-669m-5p, mmu-miR-200c-3p, mmu-miR-200b-3p, mmu-miR-149-5p,
mmu-miR-466d-3p, mmu-miR-466i-5p, mmu-miR-378a-3p, mmu-miR-3097-5p, mmu-miR-27a-3p, mmu-miR-466m-3p, mmu-miR-466o-3p, mmu-miR-1199-5p, mmu-miR-141-3p, mmu-miR-155-5p, mmu-miR-1195, mmu-miR-203-3p, mmu-miR-30e-5p, mmu-miR-706, mmu-miR-26a-5p, mmu-miR-216a-5p, mmu-miR-467f, mmu-miR-466i-3p, mmu-miR-1306-5p, mmu-miR-1896, mmu-miR-3064-5p, mmu-miR-106b-5p, mmu-miR-301b-3p, mmu-miR-17-5p, mmu-miR-329-3p,
mmu-miR-15a-5p, mmu-miR-466e-3p, mmu-miR-324-3p, mmu-miR-467g, mmu-miR-466h-5p, mmu-miR-5135, mmu-let-7e-5p, mmu-miR-450a-5p, mmu-miR-181a-5p, mmu-miR-1192, mmu-miR-1b-5p, mmu-miR-1224-5p, mmu-miR-669m-3p, mmu-miR-495-3p, mmu-miR-466n-3p, mmu-miR-20a-5p, mmu-miR-129-5p, mmu-miR-340-5p, mmu-miR-466c-3p, mmu-miR-466j, mmu-miR-3085-3p, mmu-miR-466f-3p, mmu-miR-182-5p, mmu-miR-1955-3p, mmu-miR-3089-5p,
mmu-miR-466d-5p, mmu-miR-1197-3p, mmu-miR-466f-5p, mmu-miR-466p-3p, mmu-miR-330-5p, mmu-miR-297b-3p
